GO term: deadenylation-independent decapping of nuclear-transcribed mRNA
Species: Arabidopsis thaliana
Database: Gene Ontology annotations
Description: Cleavage of the 5'-cap of a nuclear-transcribed mRNA that is independent of poly(A) tail shortening.
Identifier: GO:0031087
Synonyms: deadenylylation-independent decapping
Parent terms: is a mRNA methylguanosine-cap decapping; part of nuclear-transcribed mRNA catabolic process, deadenylation-independent decay
Aspect: biological process
Evidence codes: IBA biological aspect of ancestor; IDA direct assay; IEA electronic annotation; IMP mutant phenotype; ISS sequence or structural similarity

Genes annotated directly (7):
- DCP2 (decapping 2): acts upstream of or within, IDA PMID:17158604
- DCP5-L (decapping 5-like protein): involved in, ISS
- VCR (varicose-like protein): involved in, IEA; ISS; IBA
- DCP1 (decapping 1): acts upstream of or within, IDA PMID:17158604 | involved in, IBA
- VCS (Transducin/WD40 repeat-like superfamily protein): acts upstream of or within, IDA PMID:17158604 | involved in, IEA; IBA
- XRN4 (exoribonuclease 4): acts upstream of or within, IMP PMID:15528448
- DCP5 (decapping 5): acts upstream of or within, IMP PMID:19855049

Genes annotated directly: involved in, IBA (4):
AT5G62910, AT3G45630, AT5G60170, AT1G74870
